# Anthracosis

Organism: Homo sapiens
Source: Enrichr library DisGeNET
Set type: genes associated with a disease
Resource: https://www.disgenet.org

Genes (28):
CCR2, RASSF1, IL1RN, RBM26, CAT, SELE, IL18R1, CCR5, NLRP3, IL4, IL1B, FLACC1, TNF, MBL2, CCL5, IL18, CX3CR1, IL6, FNBP1P1, ATP1A4, LTA, CCL2, LRBA, IL1A, SPARC,
CDKN2A, LAMB1, IL13
